Factor: PDS5B (PDS5 cohesin associated factor B)
Organism: Homo sapiens
Source: ChIP-Atlas target genes
Method: ChIP-seq peaks within 1 kb of the transcription start site, averaged over public experiments; at most 1,000 genes are listed

Genes ranked by mean peak score (1000):
COL1A1 EPHB3 AHCYL1 KANSL3 KMT2B COXFA4L3 MYCL RAPGEF1 AHCY NFKB2 GPRC5B ACHE FSIP2 CNNM2 FES UPK2 USP3 LSM11 SYT7 WDR18 SMARCD2 PRDM15 DHX8 ADRA2B FABP6
DIAPH1 FAAP20 STAT6 TMEM92 LPIN3 MYO7A DNMT3B CEMIP NFAM1 RAD51D C20orf203 MGAT5B RHOC CCDC83 CHPF NRTN PTK6 ANKRD2 GPR142 ANKRD36B NTRK1 INSRR LINGO1 HSD3B7 ATMIN
STAG1 ATP5MC2 MLF2 FEM1A GRIK4 MED23 CD8A CARMIL2 GNAI2 UBE2L6 PDE2A RPL26 WNT2B DPEP2 TAFA3 ABR PDZD9 STK17A CALB2 FAM167A SLC4A8 ABCA3 GRM4 TMCC2 MTERF1
PPARD SCNN1G RWDD3 CDC73 AKAP12 ACBD4 KCNH1 EFNB1 CIMIP5 NDUFA6 TNNI2 RFX7 FGF8 LRIG2 DUSP13B APOA5 NOTUM TPBGL DRD1 KCNA2 COMTD1 VPS37D ASB6 CDC42EP2 GPR160
BMP1 OR2L13 ALKBH2 THBS3 ANKRD39 LGI4 ANKRD36C DMTN NPPC CDH23 GSE1 IFT38 ANKRD36 DTWD2 EFHD1 HTR1D B3GAT2 TAP2 YARS2 CEACAM1 RAB5IF SLC12A9 RGPD8 RGPD5 INKA1
PLEKHG5 WDR38 SNAI1 SLC36A1 MXI1 XXYLT1 RPEL1 GCLM EPS15 ADORA2A ASCL5 NEDD4L DSEL ZFTA NOG POU2F2 SMIM5 WNT1 TDRD7 FITM2 NCBP2L TTC21B ARK2N LPCAT4 KANSL1
RASGRP1 TNFRSF21 SOCS1 BTBD18 DIPK1A CASZ1 PRND DLX2 RNF224 PCDH1 EPHA4 IL18R1 ZNF341 CLTB GNAT1 TNFAIP3 PRICKLE1 MAP2 POLR3B PDRG1 PIGZ INTS15 CCDC85A DIP2B DACT3
TIMM44 EIF3C SEMA3B ASNS STEAP1B RIMKLB GAD1 RAI1 RPP25 DPYSL3 NCKIPSD CBFA2T3 MRO CENPS-CORT CENPS TSPAN18 ABLIM3 HNRNPUL1 BCAS4 PPM1J CLDN1 MRPL38 KAT5 ROR1 HOXB5
SPOCD1 CHD1L TGM2 PPP1R3B MAFA FGF7 NRXN2 B9D1 KCTD14 CCDC42 NES KCNJ4 RASD1 NYAP1 MYCN SNX10 RHOU CEBPD RAD52 POLR2J NFILZ CATSPERG SPTB PRKAB2 SNX18
CDK9 ALG10B HOXC5 CARMIL1 CFAP276 OMA1 NHEJ1 DAB1 MAFB UBE4B PIGV SLC9A7 STARD10 SPATA20 LINC02907 STIM1 CTXN1 ERLIN2 MELTF BCL2L1 TCAF2 SUFU ESAM ACTR1A SOCS3
SMARCC2 CLPB NECAB2 MAPKAPK3 NIPSNAP2 TMEM200A SAMD3 PTPRE EGR2 ANKRD53 USP42 SNRPE KCNIP2 FMNL3 FGFR4 CACNB3 C12orf57 ABCC5 IGF1R CCDC124 DNMBP LMTK2 POP7 NEK5 ITGA9
EXOG CNEP1R1 DAPK2 HOXA5 TMC7 COL26A1 ADGRL1 ATG16L1 GRAMD1C ESR2 WWOX ARRDC2 GRIN2A CRYM WNK1 NOB1 INTS7 DTL STEAP1 MYRF TP53I3 EFNA4 FIS1 RET NOC3L
VTA1 NMBR NSG2 CHCT1 FGF1 PITPNM1 ELF5 MOB3B CDC37 SLC16A3 HCN3 WNT9A CAV1 GNPTAB MAP1LC3C AOC2 NMUR1 FLVCR2 E2F6 SIK2 PAFAH2 H2AZ2 EIF3F AP2A2 ARMC12
SRCIN1 PSMC4 ITGB5 SLC2A4 ROM1 EML3 TAFA5 RNF215 EPHB1 TMEM161A AHCYL2 ZNF354A PLEKHG2 FBRS AP4E1 SLC26A5 TMEM158 ARL2 STYK1 RBM4B NBPF19 KIF26A MC5R USH1G OTOP2
TSEN54 CASKIN2 RASGEF1C MRPS34 EME2 ADRA2A NKAIN2 HEYL CCDC71L POMK TLCD1 TRAPPC3 SUDS3 GET1 ZNF609 POLR2J2 COL23A1 VPS18 HOXA3 SGK1 METTL5 IL17RD NOXA1 GLTP EEF2K
SLC39A6 CDKL4 ASNSD1 ASDURF CRYBG1 GDPD3 STUM DEFB121 DDX59 PLXNB3 INTS10 CDK6 ALG10 HNRNPH1 DENND1C RGPD6 CCDC177 GPER1 TPM1 TMTC2 DOCK3 PRAC2 CNNM4 CCR7 TXNRD1
KATNBL1 ARHGEF17 AP5B1 SELENOM LKAAEAR1 NTNG1 NME1-NME2 NME1 NPR1 CDH12 RNF214 PCSK7 RERG MRPL39 NXPH3 ALPL CHMP7 ABTB2 C1R ELOVL2 MREG OLFM1 PPRC1 NUDT8 TSC22D3
BUB1B-PAK6 GPN3 FGF18 FAM216A CBLN2 CAMTA1 STK10 SH3RF3 NPDC1 FLNB NABP2 PTDSS2 NBN SEC31B KRTAP5-5 CD300LG SRGAP1 SYT17 SYMPK FOXA3 DTX4 TIPE2 THBS1 ARHGAP22 TEDC1
RAB27A ADRM1 PPM1F TRAPPC5 OLFML3 PXN HAX1 F2R SLC33A2 CENPB CDC25B TCTN3 EOMES RILP BAIAP2L1 NR6A1 ELMO1 RAB37 SPG11 TPGS1 REPS1 PTPRU PRKAA1 PRICKLE4 GCLC
FRS3 ELN ADAMTSL2 PREP DNAJC22 BEND3 CPNE5 MAN2C1 HAPLN3 TBC1D9B MICB LYRM9 PSMD6 NHLRC1 ANKRD6 GINS4 DESI2 BASP1 TRIB1 PFKFB3 FLNA ANKRD62 MYO5B C11orf86 SHANK2
DENND6B RNF7 JADE1 PPFIBP2 NRN1L TTC31 CCDC142 VEGFA SVIL NFKBIL1 C19orf12 ATP6V1G2 GRK2 ADCY5 ST3GAL5 AP3M2 TMEM184A THRA PIK3AP1 FAM222A MYO18A NCEH1 RSAD1 ABT1 SPR
TMEM82 RAB32 PDK2 RAB13 PHLPP1 ZFAND4 SLCO3A1 RGMA MAP4K5 ATL1 APBB2 SACK1D SMCO4 COG2 NDUFB6 SCAP FDXACB1 CFAP68 TMEM179B LZTS2 MYO1D HS1BP3 HAUS7 TRABD2B NUDT4B
CPNE2 CARM1 APBA1 GPAT2 GAA WNT7A PARM1 GRIN2C FAM220A SLC9A4 RBIS LY6G5C DISP3 BICD1 AGO2 NDUFV1 DOP1A NPY4R2 DNAAF2 RPP25L PINK1 OIP5 NUSAP1 SMAGP INO80C
GNAS CIB2 BDNF RRBP1 PPP6R2 CEP135 RGS10 FXN PRIM2 MEMO1 H2AX BPTF RHOG ZNF319 ZNF3 USB1 NUDT17 MIEN1 CREG2 MATN2 KIF1B TSLIG3C EPB41L4B ADAM15 SNAPC5
MICAL3 TIPARP LRRC71 GRK5 SCN2A CCDC175 TBX6 DSCAML1 SDCBP2 DYRK3 CSMD3 LOXHD1 TPR ODR4 C3orf49 MC3R FBXL19 HCRTR1 DDX23 AP5S1 TNFRSF11A ISCU H2BC26 H2AC25 ZBTB39
TAGAP TCEA2 PMPCB OXTR B3GLCT CXCL2 PDE5A MTUS2 ZNF48 TMEM170A PDGFRA HOXC10 FOXS1 ASMTL TLCD3B SCAI CDC42EP4 XYLB PINX1 ELL2 SLC14A2 CDC7 KHK HAO2 SYT5
SGPL1 POLR2J3 ASTL TPD52L1 SPOCK1 MPC1 COL27A1 PSMD3 NRARP CATIP CBLL1 VSTM2L PHLDA1 ZNRF1 UNKL TTL TSHR LOC100509620 USP2 IGSF10 C1QBP BCL6B ITGA10 GFI1B KCNJ11
HNRNPLL CPNE8 RAC3 KCTD18 DAGLA PLXNA2 THRB LAMC1 DNAH2 SLC14A1 ANKRD52 SCARA5 TBC1D21 TOR2A SEMA3D RGS9 KCNIP3 SDC1 PIGC TRABD2A CCDC144A BARX2 POLQ SPIN1 PPIP5K1
CLUL1 RADIL RRAD CELF5 ARFGAP2 SYNM LTBP1 UBE2Q1 LGR6 ZNF783 FAM131C DNASE1 PIEZO1 GPR108 AAAS ABHD14B ABHD14A-ACY1 ABHD14A SLC35F1 SLC29A3 NBPF14 MET CFAP77 SRD5A3 SCN8A
KCTD6 DPY19L1 DMKN TONSL NPFF HES3 ZPBP POLR3H FOXD2 CRELD1 ADSS1 PRPF6 PPT2 KIFC1 HSD17B14 SLC35E4 PRSS48 GPSM3 DUSP1 CA11 USF2 NETO2 AQP7 CEP70 QPCTL
KLHDC8B CHRNE KIRREL1 BCAM HBEGF SEPTIN9 TRIM45 NLRX1 RIMBP3C RIMBP3B WRAP53 TP53 POLR3E PATZ1 MYO1B BAZ2A RPRM CXCL3 TLCD4-RWDD3 TLCD4 PLCB1 UNC45A PDIA6 MS4A6E ELF3
FHIP2A ADRA1D LIMK2 DST DNPH1 ADAMTS17 GABPB2 PLXNC1 GALNT4 SENP3 NPY1R ANTXR1 TREX1 LRRC36 KCTD19 SHOC1 SCN3A CAPS2 ARL8B TIMM22 SYCP2 FAM217B ADCK5 PRKCQ VPS13D
TM7SF3 GIMD1 RRP9 PARP3 NDUFAF6 DCXR RPGR ACTB RNF144A HLCS OSBP2 NPR2 RTN4R SPEGNB TMEM95 SARS2 ROR2 MRPS12 MEGF8 BDH2 C6orf89 MAML2 ELAPOR1 ZNF185 SEMA5B
LRP5L CDK5RAP3 JUP CYB561D1 GATAD1 GLIPR1L1 ZNF746 ADAP1 SSH2 BEND6 SDK1 FANCI DHRS13 ALAD P4HA1 MRPL17 NPC1 SF3A3 GH1 KCNC3 IDH1 CCN1 C1QTNF5 STAG2 SLC25A51
POLR3A CD80 VSIR INPP1 ZCCHC18 WDR41 TTC39A THEM6 ITLN2 DLK2 PLEKHG4 SIK3 PPIF HBQ1 CA2 PRSS27 HTR1A CDH24 ROBO3 PCDHB14 KDSR AGBL3 ZNF778 RPL10A CEBPA
COL1A2 MYO15B MAN2A2 ZBBX RIPOR3 LRRC37A3 FXYD3 DENND4B IFI16 TCP11 TBX10 MARCHF2 CHCHD10 TJP3 MESP1 IFT46 CAPN2 VPS36 KRT8 HINT3 LRRC8C TMEM51 HECTD2 CEMIP2 ZBTB34
LMO1 ERBB3 SATB1 PRMT3 SCRN2 DNM2 C1orf115 BZW1 TRIM8 PYGO2 LTBP2 LOC101928120 VAV2 NMB ESPN CACYBP SELL ALDH1A2 RASGRP2 PDS5B PCDHGA10 IL12B MTFR1 CSHL1 MGRN1
MED13 KCNE1 FOXE1 CPED1 BATF3 SH3GL1 CISD3 PLK2 FBXO16 TBX1 NUTM1 NOP10 KLC2 HDAC10 TRIP10 TMBIM1 SLC25A22 RAB8A PLCD3 MEGF11 MAPK14 KIAA1671 GOLT1A ZNF843 PIGO
AIFM1 ADAMTSL5 PSD3 OXCT1 FUCA1 ESRRA ABCA2 LSR KCNT1 C1QTNF6 TMEM127 STX3 IRGM LRRK1 EPHB6 GHR STAU2 TRIM50 SCN1A MTHFS FLT3LG CILK1 CDH22 SF3A2 PLEKHJ1
TLR10 SP7 PCNX1 MAGIX ZNF786 TIGD2 SEPTIN5 CNOT11 PARL NR4A1 MUC1 GPAT4 ATP8B3 GAREM1 BCO2 MGAT4B CUTC COX15 CCDC88C SEMA4C RBM17 POLG2 CPVL CCDC149 ARPC3
